Set: LINC02299
Species: Homo sapiens
Database: Enrichr library lncHUB lncRNA Co-Expression
Set type: genes whose expression correlates most with the named gene across public RNA-seq samples
Resource: https://amp.pharm.mssm.edu/lnchub/

Genes (100):
- ACSBG1 (acyl-CoA synthetase bubblegum family member 1)
- AIRIM (AFG2 interacting ribosome maturation factor)
- ANTXRL (ANTXR like)
- ATP1B2 (ATPase Na+/K+ transporting subunit beta 2)
- BEX3 (brain expressed X-linked 3)
- C10orf53 (chromosome 10 open reading frame 53)
- C13orf42 (chromosome 13 open reading frame 42)
- C1orf87 (chromosome 1 open reading frame 87)
- CCDC17 (coiled-coil domain containing 17)
- CECR2 (CECR2 histone acetyl-lysine reader)
- CFAP210 (cilia and flagella associated protein 210)
- CFAP52 (cilia and flagella associated protein 52)
- CFAP95 (cilia and flagella associated protein 95)
- CSPG5 (chondroitin sulfate proteoglycan 5)
- CYLC1 (cylicin 1)
- DBX2 (developing brain homeobox 2)
- DNAAF1 (dynein axonemal assembly factor 1)
- DNAAF6 (dynein axonemal assembly factor 6)
- DNAH10 (dynein axonemal heavy chain 10)
- DND1 (DND microRNA-mediated repression inhibitor 1)
- DNMT3B (DNA methyltransferase 3 beta)
- DPF1 (double PHD fingers 1)
- DPPA2 (developmental pluripotency associated 2)
- DPPA3 (developmental pluripotency associated 3)
- DPPA4 (developmental pluripotency associated 4)
- DPPA5 (developmental pluripotency associated 5)
- ENKUR (enkurin, TRPC channel interacting protein)
- FOXG1 (forkhead box G1)
- FSD1 (fibronectin type III and SPRY domain containing 1)
- GAREM2 (GRB2 associated regulator of MAPK1 subtype 2)
- GDF3 (growth differentiation factor 3)
- GNL2 (G protein nucleolar 2)
- GPR19 (G protein-coupled receptor 19)
- GPRASP3 (G protein-coupled receptor associated sorting protein family member 3)
- GRIA1 (glutamate ionotropic receptor AMPA type subunit 1)
- GUCA1A (guanylate cyclase activator 1A)
- HES3 (hes family bHLH transcription factor 3)
- HESX1 (HESX homeobox 1)
- HOXB1 (homeobox B1)
- IL36B (interleukin 36 beta)
- INPP5B (inositol polyphosphate-5-phosphatase B)
- KCNIP1 (potassium voltage-gated channel interacting protein 1)
- KCNJ10 (potassium inwardly rectifying channel subfamily J member 10)
- KHDC3L (KH domain containing 3 like, subcortical maternal complex member)
- KIF6 (kinesin family member 6)
- LDLRAD1 (low density lipoprotein receptor class A domain containing 1)
- LHFPL4 (LHFPL tetraspan subfamily member 4)
- LIN28A (lin-28 RNA binding posttranscriptional regulator A)
- LIN28B (lin-28 RNA binding posttranscriptional regulator B)
- MAD2L2 (mitotic arrest deficient 2 like 2)
- MARCHF10 (membrane associated ring-CH-type finger 10)
- MRO (maestro)
- NODAL (nodal growth differentiation factor)
- NRN1L (neuritin 1 like)
- ODAD3 (outer dynein arm docking complex subunit 3)
- OLFM2 (olfactomedin 2)
- OMG (oligodendrocyte myelin glycoprotein)
- OOEP (oocyte expressed protein)
- PARP2 (poly(ADP-ribose) polymerase 2)
- PCYT1B (phosphate cytidylyltransferase 1B, choline)
- PHC1 (polyhomeotic homolog 1)
- POU5F1 (POU class 5 homeobox 1)
- POU5F1B (POU class 5 homeobox 1B)
- POU6F1 (POU class 6 homeobox 1)
- PRDM14 (PR/SET domain 14)
- PSD2 (pleckstrin and Sec7 domain containing 2)
- RGMA (repulsive guidance molecule BMP co-receptor a)
- RND2 (Rho family GTPase 2)
- SALL2 (spalt like transcription factor 2)
- SAXO4 (stabilizer of axonemal microtubules 4)
- SCGB1A1 (secretoglobin family 1A member 1)
- SEPHS1 (selenophosphate synthetase 1)
- SF3A3 (splicing factor 3a subunit 3)
- SH2B2 (SH2B adaptor protein 2)
- SHISA6 (shisa family member 6)
- SLC48A1 (solute carrier family 48 member 1)
- SLC7A3 (solute carrier family 7 member 3)
- SNTN (sentan, cilia apical structure protein)
- SOX2 (SRY-box transcription factor 2)
- TARM1 (T cell-interacting, activating receptor on myeloid cells 1)
- TERF1 (telomeric repeat binding factor 1)
- TLE7 (TLE family member 7)
- TMSB15B (thymosin beta 15B)
- TOGARAM2 (TOG array regulator of axonemal microtubules 2)
- TOPAZ1 (testis and ovary specific TOPAZ 1)
- TRIM71 (tripartite motif containing 71)
- TRIML2 (tripartite motif family like 2)
- TSPAN7 (tetraspanin 7)
- TTC16 (tetratricopeptide repeat domain 16)
- UCMA (upper zone of growth plate and cartilage matrix associated)
- USP44 (ubiquitin specific peptidase 44)
- UTP11 (UTP11 small subunit processome component)
- VRK1 (VRK serine/threonine kinase 1)
- VRTN (vertebrae development associated)
- VWA3B (von Willebrand factor A domain containing 3B)
- ZFP42 (ZFP42 zinc finger protein)
- ZIC3 (Zic family zinc finger 3)
- ZNF157 (zinc finger protein 157)
- ZNF723 (zinc finger protein 723)
- ZSCAN10 (zinc finger and SCAN domain containing 10)
